Tfam (transcription factor A, mitochondrial)
Mus musculus, TransmiR v3, ChIP-seq

Level 1: binding at a predicted promoter (2):
mmu-mir-101c mmu-mir-6236
